regulation of autophagosome size
Macaca mulatta, Gene Ontology annotations

Any process that modulates the size of the autophagosome.

Identifier: GO:0016243
Synonyms: regulation of autophagic vacuole size
Parent terms: is a regulation of cellular component size; is a autophagosome organization
Aspect: biological process
Evidence codes: IBA biological aspect of ancestor; IEA electronic annotation

Genes annotated directly (3):
- ATP13A2 (ATPase cation transporting 13A2): involved in, IBA; IEA
- CLN3 (CLN3 lysosomal/endosomal transmembrane protein, battenin): involved in, IEA
- DNAJC16 (DnaJ heat shock protein family (Hsp40) member C16): involved in, IBA; IEA
